Structure: myeloid cell
Species: Danio rerio
Database: Alliance of Genome Resources curated wild-type expression
Description: A cell of the monocyte, granulocyte, mast cell, megakaryocyte, or erythroid lineage.
Identifier: ZFA:0009324
Synonyms: myeloid cells
Parent terms: is a anatomical entity; is a hematopoietic cell
Child terms with annotated genes: thrombocyte (12); erythroid lineage cell (26); myeloid leukocyte (22)
Aspect: zebrafish anatomy

Genes expressed here (34):
- npsn (nephrosin): (Larval:Protruding-mouth, RNA in situ) PMID:24598081
- nkl.4 (NK-lysin tandem duplicate 4): (Adult, RT-PCR) PMID:25813149
- cebpa (CCAAT enhancer binding protein alpha): (Pharyngula:Prim-5, RNA in situ) PMID:17258072; (Segmentation:26+ somites, RNA in situ) PMID:17258072; 1 more
- slc7a7 (solute carrier family 7 member 7): (Pharyngula:High-pec, RNA in situ) PMID:25959825; (Segmentation:26+ somites, RNA in situ) PMID:25959825
- csf3b (colony stimulating factor 3 (granulocyte) b): (Adult, RT-PCR) PMID:24128862
- nkl.1 (NK-lysin tandem duplicate 1): (Adult, RT-PCR) PMID:25813149
- lyz (lysozyme): (Segmentation:26+ somites, RNA in situ) PMID:17477879; (Segmentation:26+ somites, RNA in situ) PMID:22510405; 23 more
- csf1ra (colony stimulating factor 1 receptor, a): (Pharyngula:Prim-15, RNA in situ) PMID:17477879; (Hatching:Long-pec, RNA in situ) PMID:17553562; 1 more
- spi1b (Spi-1 proto-oncogene b): (Segmentation:26+ somites, RNA in situ) PMID:27260753; (Segmentation:26+ somites, RNA in situ) PMID:24445282; 30 more
- npm1a (nucleophosmin 1a): (Adult, RT-PCR) PMID:20197555
- mmp9 (matrix metallopeptidase 9): (Larval:Day 5, RNA in situ) PMID:25281506
- csf3a (colony stimulating factor 3 (granulocyte) a): (Adult, RT-PCR) PMID:24128862
- egr3 (early growth response 3): (Larval:Protruding-mouth, RNA in situ) PMID:28747644
- nkl.2 (NK-lysin tandem duplicate 2): (Adult, RT-PCR) PMID:25813149
- cftr (CF transmembrane conductance regulator): (Adult, RT-PCR) PMID:20732993
- hbbe1.1 (hemoglobin beta embryonic-1.1): (Hatching:Long-pec, RNA in situ) PMID:27244685
- mpx (myeloid-specific peroxidase): (Pharyngula:Prim-25, RNA in situ) PMID:25886310; (Pharyngula:Prim-25, RNA in situ) PMID:23122293; 30 more
- csf3r (colony stimulating factor 3 receptor): (Pharyngula:Prim-5, RNA in situ) PMID:24835394; (Pharyngula:Prim-25, RNA in situ) PMID:24496182; 1 more
- npm1b (nucleophosmin 1b): (Adult, RT-PCR) PMID:20197555
- cebp1 (CCAAT/enhancer binding protein (C/EBP) 1): (Pharyngula:Prim-5, RNA in situ) PMID:19275935; (Segmentation:14-19 somites, RNA in situ) PMID:19139076
- irf8 (interferon regulatory factor 8): (Segmentation:14-19 somites, RNA in situ) PMID:21079149; (Hatching:Long-pec, RT-PCR) PMID:21079149; 2 more
- fcer1gl (Fc receptor, IgE, high affinity I, gamma polypeptide like): (Adult, RT-PCR) PMID:17719728
- fcer1g (Fc epsilon receptor IgFc epsilon receptor Ig): (Adult, RT-PCR) PMID:17719728
- avp (arginine vasopressin): (Adult, RNA in situ) PMID:41465365
- nitr9 (novel immune-type receptor 9): (Adult, RT-PCR) PMID:23049557
- coro1a (coronin 1A): (Pharyngula:Prim-5, RNA in situ) PMID:15520368; (Segmentation:14-19 somites, RNA in situ) PMID:15520368
- nkl.3 (NK-lysin tandem duplicate 3): (Adult, RT-PCR) PMID:25813149
- cpa5 (carboxypeptidase A5): (Hatching:Long-pec, RNA in situ) PMID:34588613; (Hatching:Long-pec, RNA in situ) PMID:20885977
- cd247l (CD247 antigen like): (Adult, RT-PCR) PMID:17719728
- myb (MYB proto-oncogene, transcription factor): (Segmentation:14-19 somites, RNA in situ) PMID:25044883; (Segmentation:10-13 somites, RNA in situ) PMID:25044883
- sod2 (superoxide dismutase 2, mitochondrial): (Adult, RT-PCR) PMID:25385799
- runx1 (RUNX family transcription factor 1): (Pharyngula:Prim-5, RNA in situ) PMID:19275935; (Pharyngula:Prim-5, RNA in situ) PMID:21901140
- actb1 (actin, beta 1): (Adult, RT-PCR) PMID:17891481
- lcp1 (lymphocyte cytosolic protein 1 (L-plastin)): (Pharyngula:Prim-15, RNA in situ) PMID:27260753; (Pharyngula:Prim-15, RNA in situ) PMID:27486814; 30 more

Further genes annotated to more specific terms (43):
wasb cfp hemgn hbbe3 gfi1b slc4a1a jak3 mfap4.1 itga2b hbae1.1 f2rl1.1 dram1 epor gata1a lta4h hbbe2 rac2 drll.2 hbae3 jak2a hbae1.3 pycard drll.3 wasa tal1
srgn f2r2.2 gpr34l cybb gata2a hvcn1 bif1.1 f2rl1.2 ncf1 mpl f2r zmiz1a cd22 vwf gfi1aa zfpm1 mmp13a.1 eif4e1b
